# ATF6 (activating transcription factor 6)

Organism: Homo sapiens
Source: ChEA3 tissue library, endocrine glands
Content: genes co-expressed with the factor in samples of this tissue

Co-expressed genes (300):
UHMK1 CLTC AGFG1 DMRTA1 FBXO28 MFAP3 RAB3GAP2 SHOC2 RB1CC1 ATP11B TAF5 SLK GATAD2B TRPM7 RC3H2 HEXB TMBIM6 KPNA4 CCDC186 RP11-45M22.4 AP004290.1 UBQLN1 CAMSAP2 LARP1B NEMP1
ANKRD17 SMG5 ARL8B POU5F1P4 QSOX2 M6PR LIN54 ASCC3 PEA15 RP11-463D19.2 DIP2B SCYL2 ZBTB6 HNRNPK PANK3 NUFIP2 LAMP1 TEX10 ATP6V1B2 NUP58 LRPPRC ZNF292 ATE1 NFYA POU2F1
WASHC4 BBS7 UBXN7 ARHGAP12 LEMD3 AL365181.1 SENP1 TNKS2 YES1 DDX20 TMEM38B HECTD2 ASH1L ATP6V1H BLZF1 LGALS8 GBA1 MED1 SLC25A44 TAF2 ZNF654 RP11-767N6.2 RP11-393I2.2 PIP5K1A AP004289.1
ZNF484 ARL5B HMGB1P14 GNG12 TUFT1 KDM5C SET RP11-345I18.4 RLF SLC3A2 RP11-392O18.2 SLC41A2 HEATR1 TCF24 ASXL2 CEP162 NOC3L FZD6 RPL12P24 ZSCAN20 SEC61A2 VPS41 RP3-522J7.5 CHRM4 RBM27
ZNF35 SLC71A1 AC007279.2 USP32 KLHL24 DDX6 CCNT1 TSC1 SRFBP1 LCORL GAPVD1 LAMP2 RNGTT LMTK2 TNPO2 PTPDC1 ZFYVE26 LIG4 ATXN1L PUM1 MOB1A KYAT1 SART3 PTAR1 TRAPPC8
BTBD1 ELL CHIC1 ZNF317 RRAGD PLD6 RASAL2 RBM12 ZNF852 RP11-456P18.2 KLHL11 PREPL ATP6V1A LATS2 LRRC8E SAMD8 LZTFL1 MAP3K19 ETV3 CLK3P2 RP11-114M5.1 ATP6V0D1 RP11-320L11.2 SYNJ1 LPP
TATDN1P1 UBR5 NUP153 OR2L13 ATG14 NOP9 ARL13B HCFC2 ZFYVE1 CKS1BP3 UBR4 RBM15 MXD1 ERBIN AP5Z1 SLC35A2 NPM1P26 CHD8 RBFOX2 FHIP2A WDR26 SLC23A1 CCNT2 MTCL3 FUBP1
MTPN KDM6A ADAM9 GAS2L3 DOHH SLC9A6 VMA21 CELF1 SWT1 FERP1 TIGD6 BRAP TET3 ZBTB11 RP11-18B3.3 C8orf88 SHOX2 WASHC5 C4orf46 CTD-2410N18.5 TMPRSS15 XKR6 PIP4K2C SON KIDINS220
IPO11 TAS2R18P UBN1 RP11-544O24.2 ZKSCAN8 ZNF441 TBC1D22B UTP20 AFTPH SNX12 LHX4 DZIP1L RAD23B FAM168B HBS1L EIF4H PPRC1 AC092641.2 AC006539.3 GOLPH3 SLC38A1 FRYL PTBP3 DIAPH3 CTD-2269E23.2
FAM135A ATP6V1C1 RPS6KA3 IGF2R ZNF146 HMGB1P7 CD164 WAC ETF1 SGPP1 CHM MYSM1 PLEKHF2 UBE2W UFM1 AC004951.5 NCKAP1 CUL2 SLC43A1 SNX8 SDCBP GEM DHX8 MKLN1 RP11-157K17.5
PDE12 CLCN5 CCDC83 SPAG9 XPO6 RFLNB CBFB NEU1 TET2 ZNF800 MEX3C RP4-814D15.1 SCAF8 USP12 FREY1 ATP13A3 MORC3 WDR49 OGFOD1P1 MFSD1 TYW1 SBNO1 OGA TAF9 LYPD1
PSMA2P1 NRAS NUP133 RIMOC1 PVR RPL23AP30 PPT1 RP11-201O14.1 CHUK USP24 KLHDC10 BRAF PRDX3P3 ADAM17 RP11-697E2.7 RPL21P121 PDC ZNF281 ZXDA RP11-417N10.3 EFL1 EEF2 RP11-212D19.4 ADNP2 ATP8A2P2
